Organism: Mus musculus
Source: miEAA, MNDR precursor

microRNAs (14):
mmu-mir-127 mmu-mir-30e mmu-mir-148a mmu-mir-101a mmu-mir-340 mmu-mir-143 mmu-mir-125a mmu-mir-100 mmu-mir-380 mmu-mir-301a mmu-mir-324 mmu-mir-132 mmu-mir-376a mmu-mir-34b

microRNA set: Fragile x syndrome
